pou4f1
Homo sapiens, Harmonizome dataset GeneRIF Biological Term Annotations

POU class 4 homeobox 1. This gene encodes a member of the POU-IV class of neural transcription factors. This protein is expressed in a subset of retinal ganglion cells and may be involved in the developing sensory nervous system. This protein may also promote the growth of cervical tumors. A translocation of this gene is associated with some adult acute myeloid leukemias. [provided by RefSeq, Mar 2012] (NCBI Entrez Gene Database, 5457)

Set type: biological term
Association: gene-biological term associations from literature-supported statements describing functions of genes
Measurement: association by literature curation

Genes (8):
TCF7L1 KCTD8 HOXD1 NXPH1 POU4F1 BCAN KLF11 SIM1
